Organism: Homo sapiens
Source: DisGeNET, all sources
Class: Disease or Syndrome

Score 0.3 or more (28):
PRKN, PINK1, SNCA, ATP13A2, LRRK2, PARP1, ALDH1A1, ATP1A3, DCTN1, DDC, DRD2, GBA1, GDNF, GSR, MAPT, NGF, PDYN, PNOC, POLG, PRKCD, PRL, SLC18A2, TH, PRKRA, ALDH1A2,
PARK7, HTRA2, SLC30A10

Score 0.1 to 0.3 (4):
- PODXL (podocalyxin like)
- MUL1 (mitochondrial E3 ubiquitin protein ligase 1)
- PACRG (parkin coregulated)
- CBLL2 (Cbl proto-oncogene like 2)

Score below 0.1, mostly text-mined (35):
- FRA6E (fragile site, aphidicolin type, common, fra(6)(q26))
- GPR37 (G protein-coupled receptor 37)
- UBE2K (ubiquitin conjugating enzyme E2 K)
- SOD2 (superoxide dismutase 2)
- ALB (albumin)
- DAB1 (DAB adaptor protein 1)
- DCC (DCC netrin 1 receptor)
- DMD (dystrophin)
- FHIT (fragile histidine triad diadenosine triphosphatase)
- FRA18B (fragile site, aphidicolin type, common, fra(18)(q21.3))
- GCH1 (GTP cyclohydrolase 1)
- GRIK2 (glutamate ionotropic receptor kainate type subunit 2)
- LTA (lymphotoxin alpha)
- NEDD8 (NEDD8 ubiquitin like modifier)
- SEPTIN5 (septin 5)
- SKIL (SKI like proto-oncogene)
- TBP (TATA-box binding protein)
- TP53 (tumor protein p53)
- UBE2E2 (ubiquitin conjugating enzyme E2 E2)
- UBE2L3 (ubiquitin conjugating enzyme E2 L3)
- VDR (vitamin D receptor)
- SYNJ1 (synaptojanin 1)
- UBE2L6 (ubiquitin conjugating enzyme E2 L6)
- DNAJC6 (DnaJ heat shock protein family (Hsp40) member C6)
- RNF41 (ring finger protein 41)
- SBNO2 (strawberry notch homolog 2)
- FBXO7 (F-box protein 7)
- CNTN6 (contactin 6)
- WWOX (WW domain containing oxidoreductase)
- CNTN5 (contactin 5)
- SBNO1 (strawberry notch homolog 1)
- NOD2 (nucleotide binding oligomerization domain containing 2)
- NLRP3 (NLR family pyrin domain containing 3)
- PTRHD1 (peptidyl-tRNA hydrolase domain containing 1)
- LINC01672 (long independently transcribed non-coding RNA 1672)

Disease: PARKINSON DISEASE 2, AUTOSOMAL RECESSIVE JUVENILE
UMLS: C1868675
